Transcription factor: ZFP37 (ZFP37 zinc finger protein)
Species: Homo sapiens
Database: ChEA3, Enrichr query co-occurrence library
Content: the 300 genes that most often appear with the factor in gene lists submitted for enrichment analysis

Co-occurring genes (298):
EGR1, DDR2, SERPINB8, PCDHB16, LPAR1, BHLHE40, PXDN, COLEC11, NCOA3, JUN, PTP4A3, FZD9, DLEC1, DPYSL2, HOOK1, CXCL10, PKN1, FOS, LRIG1, TINAGL1, CHD6, ADAMTS1, CACNA1A, KLF4, VSIG2,
RUNX1T1, AKAP12, PDPK1, AURKB, SMIM29, PLPPR3, HOOK2, DPYSL3, DUSP12, CCN2, ARRDC3, MAP1B, SMARCA1, ALCAM, ARID5B, PDGFRA, KLF12, CCN1, FAT1, CADPS2, VCAN, ATF3, ZEB2, TXNIP, ROBO1,
MRTFA, FOSB, CYP1B1, KIF5C, RORA, MAFB, FGFR1, TRPS1, HEY1, NFIB, PLK2, LGALS12, PRNP, ANK3, DUSP6, PLOD2, SOX11, FEM1C, CTDSP2, EDN1, FLRT2, FSTL1, RGS2, NFIA, TGFB2,
PSD3, IRS1, DUSP4, PKIA, ID2, PEG10, DDIT4, BASP1, PEG3, GJA1, SGK1, NBEA, GNG11, CDKN1A, ID1, FANCA, PDK4, POLR2D, PLCB4, ARHGAP29, PDE4B, DCLK1, ZNF462, NR2F2, LGALSL,
GEM, ID3, BDNF, HSPB1, EFNB2, VIM, ETV1, NECTIN3, PRUNE2, IFIT3, TNC, CELSR1, PIGU, UCHL1, ENC1, PGAP1, EFNA2, SERPINE2, ADM, ZBTB20, THBS1, ABCA1, CDH11, F2R, SORBS2,
GTPBP4, GHR, QPCT, COL4A1, IER3, ZFHX4, PPARGC1A, RBMS3, ARL4C, SULF2, HECA, PDE4D, PIK3R1, BMP4, TCF7L2, RFX3, HHAT, TTLL7, POPDC1, CFH, SOCS2, AHNAK, CD44, PTGS2, PDE4DIP,
DMTF1, ASNS, LPL, OSER1, COL1A1, NR3C1, LOXL2, TSC22D3, SOX4, OLFM1, MEIS2, NR4A2, SEMA3C, ARNT2, KCNMA1, KLF6, ENPP2, NR4A1, FLRT3, RHOB, NREP, ITM2C, NAV1, SGK3, COL3A1,
JAG1, LIMCH1, CITED2, EPHA4, TMEM47, NR2F1, SEMA3A, NRP1, MMP2, GPM6B, UNC5B, BCL11A, EML1, CDH2, METAP2, SFRP1, EDNRB, OXR1, CDO1, IFIT2, PROCR, ARAP2, SERPINH1, HMOX1, RSAD2,
FST, SEMA6A, ARRDC4, XK, PGF, JAM2, VEGFA, IGFBP4, PDGFC, CCND1, IRS2, MARCKS, GRB10, EGLN3, ZFP36L1, INHBA, KCTD12, RND3, GASK1B, TRIM2, CA2, PCDHGA5, ID4, ANGPT1, GDF15,
FBN1, NCALD, SLC7A11, MELTF, HSPH1, SLIT1, IGFBP3, NR1D2, SORBS1, NRIP3, ZFHX3, DST, CAVIN2, PTBP2, TRIB2, FGF12, BCL2, ZDBF2, PIK3R3, MN1, CALD1, MLF2, EMP1, TNFAIP3, PHLDA1,
PTPN14, TRAF3, FGFR2, EGR2, TIMP3, DNPEP, NEXN, IGF1, GPNMB, IGFBP5, PDE1C, DUSP5, FN1, CAMSAP2, WWTR1, MMP16, SLC2A3, SOCS3, CAMK2N1, CHEK2, RASL11B, PCDH9, CLU, FBN2, DDAH1,
PTPRD, TSPAN7, NPPC, ATP1B1, ANK2, GNAI1, PPP1R9A, SOX5, CAV1, NCAM1, NAV3, LRIG3, TIAM1, PSAT1, MCAM, BTG2, FHL2, ITGA6, INSIG1, PTN, DDX11, TNS1, PBX1
